# Adenocarcinoma Of Esophagus

Organism: Homo sapiens
Source: DisGeNET, curated associations
Class: Neoplastic Process

Associated genes (14):
- BARX1 (BARX homeobox 1): score 0.43; CTD; 1 papers
- CRTC1 (CREB regulated transcription coactivator 1): score 0.41; CTD; 1 papers
- CDKN2A (cyclin dependent kinase inhibitor 2A): score 0.40; CTD; 1 papers
- PTGS2 (prostaglandin-endoperoxide synthase 2): score 0.40; CTD; 1 papers
- TP53 (tumor protein p53): score 0.40; CTD; 1 papers
- PIK3CA (phosphatidylinositol-4,5-bisphosphate 3-kinase catalytic subunit alpha): score 0.35; CTD; 1 papers
- SMAD4 (SMAD family member 4): score 0.32; CTD; 2 papers
- TLR4 (toll like receptor 4): score 0.32; CTD; 1 papers
- ARID1A (AT-rich interaction domain 1A): score 0.32; CTD; 1 papers
- NELL1 (neural EGFL like 1): score 0.31; CTD; 1 papers
- FOXP1 (forkhead box P1): score 0.31; CTD; 1 papers
- DOCK2 (dedicator of cytokinesis 2): score 0.30; CTD; 1 papers
- ELMO1 (engulfment and cell motility 1): score 0.30; CTD; 1 papers
- SPART (spartin): score 0.30; CTD; 1 papers

UMLS: C0279628
